Organism: Homo sapiens
Source: Harmonizome dataset Reactome Pathways 2024
Set type: pathway
Association: protein-pathway associations from curated pathways
Measurement: association by literature curation

Genes (126):
AHCTF1, AURKB, B9D2, BIRC5, BUB1, BUB1B, BUB3, CCNB1, CCNB2, CDC20, CDCA5, CDCA8, CDK1, CENPA, CENPC, CENPE, CENPF, CENPH, CENPI, CENPK, CENPL, CENPM, CENPN, CENPO, CENPP,
CENPQ, CENPS-CORT, CENPT, CENPU, CKAP5, CLASP1, CLASP2, CLIP1, DSN1, DYNC1H1, DYNC1I1, DYNC1I2, DYNC1LI1, DYNC1LI2, DYNLL1, DYNLL2, ERCC6L, FIRRM, HDAC8, INCENP, ITGB3BP, KIF18A, KIF2A, KIF2B, KIF2C,
KNL1, KNTC1, MAD1L1, MAD2L1, MAPRE1, MIS12, NDC80, NDE1, NDEL1, NSL1, NUDC, NUF2, NUP107, NUP133, NUP160, NUP37, NUP43, NUP85, NUP98, PAFAH1B1, PDS5A, PDS5B, PLK1, PMF1, PPP1CC,
PPP2CA, PPP2CB, PPP2R1A, PPP2R1B, PPP2R5A, PPP2R5B, PPP2R5C, PPP2R5D, PPP2R5E, RAD21, RANBP2, RANGAP1, RCC2, RPS27, SEC13, SEH1L, SGO1, SGO2, SKA1, SKA2, SMC1A, SMC3, SPC24, SPC25, SPDL1,
STAG1, STAG2, TAOK1, TUBA1A, TUBA1B, TUBA1C, TUBA3C, TUBA3E, TUBA4A, TUBA4B, TUBA8, TUBAL3, TUBB1, TUBB2A, TUBB2B, TUBB3, TUBB4A, TUBB4B, TUBB6, TUBB8, TUBB8B, WAPL, XPO1, ZW10, ZWILCH,
ZWINT

Gene set: Resolution of Sister Chromatid Cohesion
Link: https://reactome.org/PathwayBrowser/#/R-HSA-2500257
